transcription elongation factor complex
Homo sapiens, Harmonizome dataset COMPARTMENTS Curated Protein Localization Evidence Scores

Any protein complex that interacts with RNA polymerase II to increase (positive transcription elongation factor) or reduce (negative transcription elongation factor) the rate of transcription elongation. (Gene Ontology, GO_0008023)

Set type: cellular component
Association: protein-cellular component associations by integrating evidence from manual literature curation
Measurement: association by literature curation

Genes (37):
ELP4, ELL3, ELL2, CDC73, AFF1, CTR9, ELL, MLLT1, MLLT3, PEX2, ICE2, ICE1, CDK9, RTF1, CCNT1, NELFCD, PAF1, NELFE, NELFA, ELP3, EAF1, EAF2, ERCC6, AFF4, SUPT5H,
SUPT4H1, ELP1, TCEA2, NELFB, SKIC8, ZC3H8, LEO1, NUFIP1, ELP2, TTF2, BRD4, ELOB
